Disease: HRPT-related hyperuricemia
Species: Xenopus laevis
Database: Alliance of Genome Resources disease annotations
Description: A hyperuricemia characterized by excessive purine production often resulting in renal stones, uric acid nephropathy, and renal obstruction that has material basis in hemizygous mutation in the HPRT1 gene on chromosome Xq26.2-q26.3.
Identifier: DOID:0112127
Synonyms: Gout, HPRT-Related; HPRT deficiency, grade I; HPRT-related hyperuricemia; hypoxanthine guanine phosphoribosyltransferase 1 deficiency, partial; hypoxanthine guanine phosphoribosyltransferase deficiency, grade I; hypoxanthine guanine phosphoribosyltransferase partial deficiency
Parent terms: is a X-linked recessive disease; is a gout; is a hyperuricemia
Evidence codes: IEA electronic annotation

Associated genes (2):
- hprt1.L (hypoxanthine phosphoribosyltransferase 1 L homeolog): implicated via orthology, IEA based on HPRT1 (Hsa)
- hprt1.S (hypoxanthine phosphoribosyltransferase 1 S homeolog): implicated via orthology, IEA based on HPRT1 (Hsa)
